Set: Skin-nk Cell
Species: Homo sapiens
Database: Enrichr library Tabula Sapiens
Set type: marker genes of a cell type
Resource: https://tabula-sapiens-portal.ds.czbiohub.org/

Genes (100):
- RPL3 (ribosomal protein L3)
- MT-CO2 (mitochondrially encoded cytochrome c oxidase II)
- RPL13A (ribosomal protein L13a)
- RPLP1 (ribosomal protein lateral stalk subunit P1)
- RPS7 (ribosomal protein S7)
- MT-CYB (mitochondrially encoded cytochrome b)
- RPLP2 (ribosomal protein lateral stalk subunit P2)
- RPS3 (ribosomal protein S3)
- ZFP36L2 (ZFP36 like 2 zinc finger CCCH-type)
- EEF1A1 (eukaryotic translation elongation factor 1 alpha 1)
- RPL22 (ribosomal protein L22)
- FTL (ferritin light chain)
- TMSB4X (thymosin beta 4 X-linked)
- GAPDH (glyceraldehyde-3-phosphate dehydrogenase)
- EEF1D (eukaryotic translation elongation factor 1 delta)
- MT-CO3 (mitochondrially encoded cytochrome c oxidase III)
- RPL28 (ribosomal protein L28)
- RPL36 (ribosomal protein L36)
- SARAF (store-operated calcium entry associated regulatory factor)
- MT-ATP6 (mitochondrially encoded ATP synthase 6)
- NACA (nascent polypeptide associated complex subunit alpha)
- IL7R (interleukin 7 receptor)
- TXNIP (thioredoxin interacting protein)
- RPL39 (ribosomal protein L39)
- RPS26 (ribosomal protein S26)
- RPL5 (ribosomal protein L5)
- MT-CO1 (mitochondrially encoded cytochrome c oxidase I)
- RPS3A (ribosomal protein S3A)
- PABPC1 (poly(A) binding protein cytoplasmic 1)
- CXCR4 (C-X-C motif chemokine receptor 4)
- RPS4X (ribosomal protein S4 X-linked)
- RPL34 (ribosomal protein L34)
- UBA52 (ubiquitin A-52 residue ribosomal protein fusion product 1)
- RPL11 (ribosomal protein L11)
- RPL37 (ribosomal protein L37)
- RPS2 (ribosomal protein S2)
- RPL9 (ribosomal protein L9)
- RPSA (ribosomal protein SA)
- RPL27A (ribosomal protein L27a)
- RPS24 (ribosomal protein S24)
- RPS29 (ribosomal protein S29)
- RPL35 (ribosomal protein L35)
- RPL15 (ribosomal protein L15)
- TMSB10 (thymosin beta 10)
- RPL38 (ribosomal protein L38)
- MT-ND4 (mitochondrially encoded NADH dehydrogenase 4)
- B2M (beta-2-microglobulin)
- RPS5 (ribosomal protein S5)
- RPL30 (ribosomal protein L30)
- RPL29 (ribosomal protein L29)
- RPL18A (ribosomal protein L18a)
- RPL27 (ribosomal protein L27)
- RPL26 (ribosomal protein L26)
- RPL32 (ribosomal protein L32)
- RACK1 (receptor for activated C kinase 1)
- RPS27A (ribosomal protein S27a)
- RPS13 (ribosomal protein S13)
- TPT1 (tumor protein, translationally-controlled 1)
- RPL7A (ribosomal protein L7a)
- RPS21 (ribosomal protein S21)
- RPL19 (ribosomal protein L19)
- MT-ND3 (mitochondrially encoded NADH dehydrogenase 3)
- RPL37A (ribosomal protein L37a)
- RPS18 (ribosomal protein S18)
- RPS8 (ribosomal protein S8)
- RPL6 (ribosomal protein L6)
- RPS23 (ribosomal protein S23)
- RPL10A (ribosomal protein L10a)
- RPS28 (ribosomal protein S28)
- RPL21 (ribosomal protein L21)
- SRGN (serglycin)
- RPS27 (ribosomal protein S27)
- RPLP0 (ribosomal protein lateral stalk subunit P0)
- RPS25 (ribosomal protein S25)
- BTG1 (BTG anti-proliferation factor 1)
- RPS19 (ribosomal protein S19)
- RPL23A (ribosomal protein L23a)
- JUND (JunD proto-oncogene, AP-1 transcription factor subunit)
- RPS15 (ribosomal protein S15)
- HLA-B (major histocompatibility complex, class I, B)
- TSC22D3 (TSC22 domain family member 3)
- AREG (amphiregulin)
- RPS15A (ribosomal protein S15a)
- EIF1 (eukaryotic translation initiation factor 1)
- VIM (vimentin)
- PTMA (prothymosin alpha)
- RPS14 (ribosomal protein S14)
- RPS9 (ribosomal protein S9)
- RPL35A (ribosomal protein L35a)
- RPL41 (ribosomal protein L41)
- FTH1 (ferritin heavy chain 1)
- RPS10 (ribosomal protein S10)
- RPS16 (ribosomal protein S16)
- RPL12 (ribosomal protein L12)
- RPL18 (ribosomal protein L18)
- FAU (FAU ubiquitin like and ribosomal protein S30 fusion)
- S100A6 (S100 calcium binding protein A6)
- RPL8 (ribosomal protein L8)
- RPL14 (ribosomal protein L14)
- RPS6 (ribosomal protein S6)
